Organism: Danio rerio
Source: FishEnrichr library GO Molecular Function 2018
Set type: genes annotated to a Gene Ontology molecular function

Genes (27):
- kcnc1b (potassium voltage-gated channel subfamily C member 1b)
- kcnc1a (potassium voltage-gated channel subfamily C member 1a)
- kcna6a (potassium voltage-gated channel subfamily A member 6a)
- kcnq3 (potassium voltage-gated channel subfamily Q member 3)
- kcnq1.1 (potassium voltage-gated channel subfamily Q member 1, tandem duplicate 1)
- kcnq1.2 (potassium voltage-gated channel, KQT-like subfamily, member 1.2)
- kcng1 (potassium voltage-gated channel modifier subfamily G member 1)
- kcng4a (potassium voltage-gated channel modifier subfamily G member 4a)
- LOC100536252 (shaker-related potassium channel tsha2)
- kcna7 (potassium voltage-gated channel subfamily A member 7)
- si:dkey-192j17
- kcna1a (potassium voltage-gated channel subfamily A member 1a)
- LOC100537815 (potassium voltage-gated channel subfamily A member 2)
- kcnc4 (potpotassium voltage-gated channel subfamily C member 4)
- kcnq2a (potassium voltage-gated channel subfamily Q member 2a)
- kcnq5a (potassium voltage-gated channel subfamily Q member 5a)
- kcna3a (potassium voltage-gated channel subfamily A member 3a)
- si:ch73-334d15
- kcng3 (potassium voltage-gated channel modifier subfamily G member 3)
- kcnb2a (potassium voltage-gated channel subfamily B member 2a)
- kcng4b (potassium voltage-gated channel modifier subfamily G member 4b)
- kcna4 (potassium voltage-gated channel subfamily A member 4)
- kcna2b (potassium voltage-gated channel subfamily A member 2b)
- kcnc2 (potassium voltage-gated channel subfamily C member 2)
- kcnq5b (potassium voltage-gated channel subfamily Q member 5b)
- kcnc3a (potassium voltage-gated channel subfamily C member 3a)
- kcna1b (potassium voltage-gated channel subfamily A member 1b)

Gene list: delayed rectifier potassium channel activity (GO:0005251)
